negative regulation of interleukin-16 production
Rattus norvegicus, Gene Ontology annotations

Any process that stops, prevents, or reduces the frequency, rate, or extent of interleukin-16 production.

Identifier: GO:0032699
Synonyms: down regulation of interleukin-16 production; down-regulation of interleukin-16 production; downregulation of interleukin-16 production; negative regulation of IL-16 production
Parent terms: is a negative regulation of cytokine production; is a regulation of interleukin-16 production
Regulates: negatively regulates interleukin-16 production
Aspect: biological process
Evidence codes: ISO sequence orthology

Genes annotated directly (2):
- Mir125a (microRNA 125a): involved in, ISO
- Mir145 (microRNA 145): involved in, ISO
